GO term: sucrose transport
Species: Macaca mulatta
Database: Gene Ontology annotations
Description: The directed movement of sucrose into, out of or within a cell, or between cells by means of some agent such as a transporter or pore. Sucrose is the disaccharide fructofuranosyl-glucopyranoside.
Identifier: GO:0015770
Parent terms: is a disaccharide transport
Aspect: biological process
Evidence codes: IEA electronic annotation

Genes annotated directly: involved in, IEA (4):
SLC45A1, SLC45A2, SLC45A3, SLC45A4
